microRNA set: hemidesmosome (GO:0030056)
Species: Mus musculus
Database: miEAA, GO Annotations indirect mature

microRNAs (12):
mmu-miR-1931 mmu-miR-362-5p mmu-miR-124-3p mmu-miR-223-3p mmu-miR-409-5p mmu-miR-129-5p mmu-miR-24-3p mmu-miR-5098 mmu-miR-149-5p mmu-miR-19b-3p mmu-miR-26a-5p mmu-miR-450b-5p
